Organism: Bos taurus
Source: Gene Ontology annotations
Aspect: biological process
Evidence codes: IEA electronic annotation; ISS sequence or structural similarity

Genes annotated directly (3):
- BGLAP (bone gamma-carboxyglutamate protein): involved in, ISS
- S100B (S100 calcium binding protein B): involved in, ISS; IEA
- MEF2C (myocyte enhancer factor 2C): involved in, ISS

Genes annotated directly: involved in, IEA (9):
AGER, APP, CCL11, CLN3, EP300, EPHB2, GATM, GRIN2A, MME

Further genes annotated to more specific terms (55):
- LDLR (low density lipoprotein receptor)
- CAMK2N1 (calcium/calmodulin dependent protein kinase II inhibitor 1)
- SLC1A1 (solute carrier family 1 member 1)
- CIC (capicua transcriptional repressor)
- NRXN2 (neurexin 2)
- CAMK4 (calcium/calmodulin dependent protein kinase IV)
- ATXN1L (ataxin 1 like)
- NEUROG1 (neurogenin 1)
- NLGN3 (neuroligin 3)
- CNTNAP2 (contactin associated protein 2)
- CHRNB2 (cholinergic receptor nicotinic beta 2 subunit)
- HTT (huntingtin)
- NOG (noggin)
- ATXN1 (ataxin 1)
- PLCB1 (phospholipase C beta 1)
- CALB1 (calbindin 1)
- PTN (pleiotrophin)
- NRROS (negative regulator of reactive oxygen species)
- JPH3 (junctophilin 3)
- DRD2 (dopamine receptor D2)
- NDRG4 (NDRG family member 4)
- MAPK8IP2 (mitogen-activated protein kinase 8 interacting protein 2)
- BLOC1S6 (biogenesis of lysosomal organelles complex 1 subunit 6)
- SHANK1 (SH3 and multiple ankyrin repeat domains 1)
- DRD1 (dopamine receptor D1)
- TIFAB (TIFA inhibitor)
- KLK8 (kallikrein related peptidase 8)
- STRA6 (signaling receptor and transporter of retinol STRA6)
- LRRN4 (leucine rich repeat neuronal 4)
- SLC8A3 (solute carrier family 8 member A3)
- NPAS4 (neuronal PAS domain protein 4)
- RGS14 (regulator of G protein signaling 14)
- APOE (apolipoprotein E)
- CLSTN2 (calsyntenin 2)
- CUX2 (cut like homeobox 2)
- MAP1A (microtubule associated protein 1A)
- EN1 (engrailed homeobox 1)
- FOXB1 (forkhead box B1)
- NETO1 (neuropilin and tolloid like 1)
- PLN (phospholamban)
- DEAF1 (DEAF1 transcription factor)
- ATAD1 (ATPase family AAA domain containing 1)
- TUBA1A (tubulin, alpha 1a)
- NRXN1 (neurexin 1)
- EGR1 (early growth response 1)
- SLC8A2 (solute carrier family 8 member A2)
- NTRK2 (neurotrophic receptor tyrosine kinase 2)
- RELN (reelin)
- SYNPO (synaptopodin)
- GPR88 (G protein-coupled receptor 88)
- SHANK2 (SH3 and multiple ankyrin repeat domains 2)
- CHRD (chordin)
- LGMN (legumain)
- FOXO6 (forkhead box O6)
- YTHDF1 (YTH N6-methyladenosine RNA binding protein F1)

GO term: learning or memory
The acquisition and processing of information and/or the storage and retrieval of this information over time.
Identifier: GO:0007611
Parent terms: is a behavior; is a cognition
Child terms with annotated genes: learning (38); memory (33); learned vocalization behavior or vocal learning (6)
